microRNA set: Periodontitis
Species: Homo sapiens
Database: miEAA, MNDR precursor

microRNAs (552):
hsa-let-7a-1, hsa-let-7a-2, hsa-let-7a-3, hsa-let-7b, hsa-let-7c, hsa-let-7d, hsa-let-7e, hsa-let-7f-1, hsa-let-7f-2, hsa-let-7g, hsa-let-7i, hsa-mir-1-1, hsa-mir-1-2, hsa-mir-100, hsa-mir-101-1, hsa-mir-101-2, hsa-mir-103a-1, hsa-mir-103a-2, hsa-mir-103b-1, hsa-mir-103b-2, hsa-mir-105-1, hsa-mir-105-2, hsa-mir-106a, hsa-mir-106b, hsa-mir-107,
hsa-mir-10a, hsa-mir-10b, hsa-mir-1179, hsa-mir-1180, hsa-mir-1181, hsa-mir-1183, hsa-mir-1184-1, hsa-mir-1202, hsa-mir-1207, hsa-mir-122, hsa-mir-1224, hsa-mir-1227, hsa-mir-1228, hsa-mir-1229, hsa-mir-1231, hsa-mir-1233-1, hsa-mir-1233-2, hsa-mir-1234, hsa-mir-1236, hsa-mir-124-1, hsa-mir-124-2, hsa-mir-124-3, hsa-mir-1245a, hsa-mir-1245b, hsa-mir-1246,
hsa-mir-1247, hsa-mir-1249, hsa-mir-1256, hsa-mir-1258, hsa-mir-125a, hsa-mir-125b-1, hsa-mir-125b-2, hsa-mir-126, hsa-mir-1260a, hsa-mir-1266, hsa-mir-127, hsa-mir-1271, hsa-mir-1273c, hsa-mir-1275, hsa-mir-128-1, hsa-mir-128-2, hsa-mir-1285-1, hsa-mir-1285-2, hsa-mir-1286, hsa-mir-1287, hsa-mir-129-1, hsa-mir-129-2, hsa-mir-1290, hsa-mir-1293, hsa-mir-1296,
hsa-mir-1297, hsa-mir-1299, hsa-mir-1301, hsa-mir-1302-1, hsa-mir-1302-2, hsa-mir-1302-3, hsa-mir-1302-4, hsa-mir-1302-5, hsa-mir-1302-6, hsa-mir-1302-7, hsa-mir-1302-8, hsa-mir-1303, hsa-mir-1305, hsa-mir-130a, hsa-mir-130b, hsa-mir-132, hsa-mir-1322, hsa-mir-1323, hsa-mir-133a-1, hsa-mir-133a-2, hsa-mir-133b, hsa-mir-134, hsa-mir-135a-1, hsa-mir-135a-2, hsa-mir-135b,
hsa-mir-136, hsa-mir-137, hsa-mir-138-1, hsa-mir-138-2, hsa-mir-139, hsa-mir-140, hsa-mir-141, hsa-mir-142, hsa-mir-143, hsa-mir-144, hsa-mir-145, hsa-mir-1469, hsa-mir-146a, hsa-mir-146b, hsa-mir-1471, hsa-mir-147a, hsa-mir-147b, hsa-mir-148a, hsa-mir-148b, hsa-mir-149, hsa-mir-150, hsa-mir-151a, hsa-mir-151b, hsa-mir-152, hsa-mir-153-1,
hsa-mir-153-2, hsa-mir-154, hsa-mir-155, hsa-mir-15a, hsa-mir-15b, hsa-mir-16-1, hsa-mir-16-2, hsa-mir-17, hsa-mir-181a-1, hsa-mir-181a-2, hsa-mir-181b-1, hsa-mir-181b-2, hsa-mir-181c, hsa-mir-181d, hsa-mir-182, hsa-mir-1827, hsa-mir-183, hsa-mir-184, hsa-mir-185, hsa-mir-186, hsa-mir-187, hsa-mir-188, hsa-mir-18a, hsa-mir-18b, hsa-mir-1909,
hsa-mir-190a, hsa-mir-190b, hsa-mir-191, hsa-mir-1915, hsa-mir-192, hsa-mir-193a, hsa-mir-193b, hsa-mir-194-1, hsa-mir-194-2, hsa-mir-195, hsa-mir-196a-1, hsa-mir-196a-2, hsa-mir-196b, hsa-mir-197, hsa-mir-1972-1, hsa-mir-198, hsa-mir-199a-1, hsa-mir-199a-2, hsa-mir-199b, hsa-mir-19a, hsa-mir-19b-1, hsa-mir-19b-2, hsa-mir-200a, hsa-mir-200b, hsa-mir-200c,
hsa-mir-202, hsa-mir-203a, hsa-mir-204, hsa-mir-205, hsa-mir-206, hsa-mir-208a, hsa-mir-208b, hsa-mir-20a, hsa-mir-20b, hsa-mir-21, hsa-mir-210, hsa-mir-211, hsa-mir-2110, hsa-mir-212, hsa-mir-214, hsa-mir-215, hsa-mir-216a, hsa-mir-216b, hsa-mir-217, hsa-mir-218-1, hsa-mir-218-2, hsa-mir-22, hsa-mir-221, hsa-mir-222, hsa-mir-223,
hsa-mir-224, hsa-mir-2355, hsa-mir-23a, hsa-mir-23b, hsa-mir-24-1, hsa-mir-24-2, hsa-mir-25, hsa-mir-26a-1, hsa-mir-26a-2, hsa-mir-26b, hsa-mir-27a, hsa-mir-27b, hsa-mir-28, hsa-mir-2861, hsa-mir-296, hsa-mir-297, hsa-mir-298, hsa-mir-299, hsa-mir-29a, hsa-mir-29b-1, hsa-mir-29b-2, hsa-mir-29c, hsa-mir-300, hsa-mir-301a, hsa-mir-301b,
hsa-mir-302a, hsa-mir-302b, hsa-mir-302c, hsa-mir-302d, hsa-mir-302e, hsa-mir-302f, hsa-mir-30a, hsa-mir-30b, hsa-mir-30c-1, hsa-mir-30c-2, hsa-mir-30d, hsa-mir-30e, hsa-mir-31, hsa-mir-3130-1, hsa-mir-3130-2, hsa-mir-3148, hsa-mir-3151, hsa-mir-3163, hsa-mir-3179-1, hsa-mir-3179-2, hsa-mir-3179-3, hsa-mir-3186, hsa-mir-3196, hsa-mir-32, hsa-mir-320a,
hsa-mir-320b-1, hsa-mir-320b-2, hsa-mir-320c-1, hsa-mir-320c-2, hsa-mir-320d-1, hsa-mir-320d-2, hsa-mir-320e, hsa-mir-323a, hsa-mir-323b, hsa-mir-324, hsa-mir-325, hsa-mir-326, hsa-mir-328, hsa-mir-329-1, hsa-mir-329-2, hsa-mir-330, hsa-mir-331, hsa-mir-335, hsa-mir-337, hsa-mir-338, hsa-mir-339, hsa-mir-33a, hsa-mir-33b, hsa-mir-340, hsa-mir-342,
hsa-mir-345, hsa-mir-346, hsa-mir-34a, hsa-mir-34b, hsa-mir-34c, hsa-mir-361, hsa-mir-362, hsa-mir-363, hsa-mir-365a, hsa-mir-365b, hsa-mir-367, hsa-mir-369, hsa-mir-370, hsa-mir-371a, hsa-mir-372, hsa-mir-373, hsa-mir-374a, hsa-mir-374b, hsa-mir-375, hsa-mir-376a-1, hsa-mir-376a-2, hsa-mir-376b, hsa-mir-376c, hsa-mir-377, hsa-mir-378a,
hsa-mir-378b, hsa-mir-378c, hsa-mir-378d-1, hsa-mir-378d-2, hsa-mir-378e, hsa-mir-378f, hsa-mir-378g, hsa-mir-378h, hsa-mir-378i, hsa-mir-379, hsa-mir-381, hsa-mir-382, hsa-mir-383, hsa-mir-384, hsa-mir-3940, hsa-mir-409, hsa-mir-410, hsa-mir-411, hsa-mir-421, hsa-mir-422a, hsa-mir-423, hsa-mir-424, hsa-mir-425, hsa-mir-4257, hsa-mir-429,
hsa-mir-4306, hsa-mir-431, hsa-mir-432, hsa-mir-433, hsa-mir-448, hsa-mir-449a, hsa-mir-449b, hsa-mir-449c, hsa-mir-450a-1, hsa-mir-450a-2, hsa-mir-450b, hsa-mir-451a, hsa-mir-451b, hsa-mir-452, hsa-mir-454, hsa-mir-455, hsa-mir-483, hsa-mir-484, hsa-mir-485, hsa-mir-486-1, hsa-mir-487a, hsa-mir-487b, hsa-mir-488, hsa-mir-489, hsa-mir-490,
hsa-mir-491, hsa-mir-492, hsa-mir-493, hsa-mir-494, hsa-mir-495, hsa-mir-497, hsa-mir-498, hsa-mir-499a, hsa-mir-499b, hsa-mir-500a, hsa-mir-500b, hsa-mir-501, hsa-mir-502, hsa-mir-503, hsa-mir-504, hsa-mir-505, hsa-mir-506, hsa-mir-507, hsa-mir-508, hsa-mir-509-1, hsa-mir-509-2, hsa-mir-509-3, hsa-mir-510, hsa-mir-511, hsa-mir-512-1,
hsa-mir-512-2, hsa-mir-513a-1, hsa-mir-513a-2, hsa-mir-513b, hsa-mir-513c, hsa-mir-514a-1, hsa-mir-514a-2, hsa-mir-514a-3, hsa-mir-515-1, hsa-mir-515-2, hsa-mir-516a-1, hsa-mir-516a-2, hsa-mir-516b-1, hsa-mir-516b-2, hsa-mir-517a, hsa-mir-517c, hsa-mir-518a-1, hsa-mir-518a-2, hsa-mir-518b, hsa-mir-518c, hsa-mir-518e, hsa-mir-518f, hsa-mir-519a-1, hsa-mir-519a-2, hsa-mir-519b,
hsa-mir-519c, hsa-mir-519d, hsa-mir-519e, hsa-mir-520a, hsa-mir-520b, hsa-mir-520c, hsa-mir-520d, hsa-mir-520e, hsa-mir-520f, hsa-mir-520g, hsa-mir-520h, hsa-mir-521-1, hsa-mir-521-2, hsa-mir-522, hsa-mir-523, hsa-mir-524, hsa-mir-525, hsa-mir-526a-1, hsa-mir-526a-2, hsa-mir-526b, hsa-mir-527, hsa-mir-532, hsa-mir-539, hsa-mir-542, hsa-mir-544a,
hsa-mir-544b, hsa-mir-545, hsa-mir-548a-1, hsa-mir-548a-2, hsa-mir-548a-3, hsa-mir-548b, hsa-mir-548c, hsa-mir-548d-1, hsa-mir-548d-2, hsa-mir-550a-1, hsa-mir-550a-2, hsa-mir-550a-3, hsa-mir-550b-1, hsa-mir-550b-2, hsa-mir-551a, hsa-mir-552, hsa-mir-557, hsa-mir-561, hsa-mir-564, hsa-mir-567, hsa-mir-569, hsa-mir-570, hsa-mir-571, hsa-mir-572, hsa-mir-574,
hsa-mir-575, hsa-mir-577, hsa-mir-582, hsa-mir-583, hsa-mir-584, hsa-mir-589, hsa-mir-590, hsa-mir-591, hsa-mir-592, hsa-mir-593, hsa-mir-595, hsa-mir-596, hsa-mir-598, hsa-mir-599, hsa-mir-600, hsa-mir-601, hsa-mir-602, hsa-mir-603, hsa-mir-605, hsa-mir-608, hsa-mir-610, hsa-mir-611, hsa-mir-612, hsa-mir-614, hsa-mir-615,
hsa-mir-616, hsa-mir-617, hsa-mir-619, hsa-mir-621, hsa-mir-622, hsa-mir-624, hsa-mir-625, hsa-mir-627, hsa-mir-628, hsa-mir-629, hsa-mir-630, hsa-mir-632, hsa-mir-633, hsa-mir-635, hsa-mir-636, hsa-mir-637, hsa-mir-638, hsa-mir-640, hsa-mir-641, hsa-mir-642a, hsa-mir-642b, hsa-mir-646, hsa-mir-647, hsa-mir-648, hsa-mir-650,
hsa-mir-652, hsa-mir-654, hsa-mir-655, hsa-mir-657, hsa-mir-658, hsa-mir-659, hsa-mir-660, hsa-mir-661, hsa-mir-662, hsa-mir-663a, hsa-mir-663b, hsa-mir-664a, hsa-mir-668, hsa-mir-671, hsa-mir-675, hsa-mir-7-1, hsa-mir-7-2, hsa-mir-7-3, hsa-mir-708, hsa-mir-711, hsa-mir-718, hsa-mir-744, hsa-mir-758, hsa-mir-760, hsa-mir-765,
hsa-mir-766, hsa-mir-767, hsa-mir-769, hsa-mir-873, hsa-mir-874, hsa-mir-885, hsa-mir-9-1, hsa-mir-9-2, hsa-mir-9-3, hsa-mir-922, hsa-mir-92a-1, hsa-mir-92a-2, hsa-mir-92b, hsa-mir-93, hsa-mir-933, hsa-mir-935, hsa-mir-938, hsa-mir-941-1, hsa-mir-941-3, hsa-mir-941-4, hsa-mir-942, hsa-mir-944, hsa-mir-95, hsa-mir-96, hsa-mir-98,
hsa-mir-99a, hsa-mir-99b
